MCM8
Homo sapiens, Enrichr library BioPlex 2017

Set type: proteins that physically interact with the named protein or belong to its complex
Resource: http://bioplex.hms.harvard.edu/

Genes (18):
- TUBB (tubulin beta class I)
- FAM167A (family with sequence similarity 167 member A)
- P4HA2 (prolyl 4-hydroxylase subunit alpha 2)
- LRRC27 (leucine rich repeat containing 27)
- SNX21 (sorting nexin family member 21)
- IL17RA (interleukin 17 receptor A)
- KLK5 (kallikrein related peptidase 5)
- SKP2 (S-phase kinase associated protein 2)
- VWA5A (von Willebrand factor A domain containing 5A)
- DEF8 (differentially expressed in FDCP 8 homolog)
- KLHL40 (kelch like family member 40)
- PSG8 (pregnancy specific beta-1-glycoprotein 8)
- MCM9 (minichromosome maintenance 9 homologous recombination repair factor)
- AVIL (advillin)
- F9 (coagulation factor IX)
- BPNT1 (3'(2'), 5'-bisphosphate nucleotidase 1)
- TSPYL6 (TSPY like 6)
- IQCF1 (IQ motif containing F1)
